# response to fructose (GO:0009750)

Organism: Homo sapiens
Source: miEAA, GO Annotations indirect mature

microRNAs (51):
hsa-miR-1226-5p, hsa-miR-1247-3p, hsa-miR-1266-3p, hsa-miR-1304-5p, hsa-miR-140-3p, hsa-miR-1827, hsa-miR-1914-3p, hsa-miR-26b-5p, hsa-miR-3135a, hsa-miR-3184-5p, hsa-miR-3650, hsa-miR-3664-3p, hsa-miR-3689d, hsa-miR-375-3p, hsa-miR-383-3p, hsa-miR-3914, hsa-miR-3929, hsa-miR-423-5p, hsa-miR-4302, hsa-miR-4326, hsa-miR-4433a-3p, hsa-miR-4478, hsa-miR-4649-3p, hsa-miR-4695-5p, hsa-miR-4722-5p,
hsa-miR-4768-3p, hsa-miR-4790-3p, hsa-miR-485-5p, hsa-miR-510-5p, hsa-miR-512-5p, hsa-miR-5194, hsa-miR-649, hsa-miR-665, hsa-miR-670-3p, hsa-miR-6733-3p, hsa-miR-6734-5p, hsa-miR-6738-5p, hsa-miR-6799-5p, hsa-miR-6802-5p, hsa-miR-6808-5p, hsa-miR-6815-5p, hsa-miR-6834-5p, hsa-miR-6851-5p, hsa-miR-6865-5p, hsa-miR-6884-5p, hsa-miR-6893-5p, hsa-miR-7160-5p, hsa-miR-7977, hsa-miR-873-5p, hsa-miR-9-5p,
hsa-miR-940
